# detoxification of arsenic-containing substance

Organism: Homo sapiens
Source: Gene Ontology annotations
Aspect: biological process
Evidence codes: IEA electronic annotation; ISS sequence or structural similarity

Any process that reduces or removes the toxicity of compounds containing arsenic, including arsenates, arsenites, and arsenides. These include transport of such compounds away from sensitive areas and to compartments or complexes whose purpose is sequestration of arsenic or arsenic-containing compounds.

Genes annotated directly (1):
- AQP9 (aquaporin 9): involved in, ISS; IEA

Identifier: GO:0071722
Synonyms: detoxification of arsenic
Parent terms: is a detoxification; part of response to arsenic-containing substance
